# egl-13 (HMG box domain-containing protein;Transcription factor egl-13)

Organism: Caenorhabditis elegans
Source: GTRD 18.06
Method: at least one ChIP-seq meta-cluster of the factor in the promoter, -1000 to +100 bp from the transcription start site

Bound genes (342):
atp-2, sop-3, usp-4, eif-3.E, C53C7.t1, atad-3, F40B5.2, dnsn-1, F10E9.5, sls-2.2, F57A10.2, prp-19, F52D10.7, M163.11, E02H1.1, C03B1.16, srh-16, F28D1.13, T10B5.4, K07D4.2, seip-1, R01H5.2, hrpa-1, nspc-17, pph-4.1,
C26B2.7, ccz-1, enu-3.1, F26F2.7, fbxb-58, mdt-19, algn-14, F08G2.13, 21ur-14312, R04D3.t3, ftt-2, nasp-2, R04D3.t2, ppk-3, col-71, F35A5.8, sluh-7, C45G9.2, F09E5.9, F54C9.12, K11H12.13, rps-23, egl-30, K08F11.7, rps-24,
H41C03.3, Y37E3.29, 21ur-11151, pifk-1A, mir-5549, mtcu-2, Y106G6H.16, plrg-1, eel-1, rict-1, mrps-7, pde-12, glel-1, pdhk-2, pqbp-1.2, sco-1, F55A11.1, spcs-3, K08F11.6, F10E9.7, eas-1, gly-5, linc-92, F26E4.16, C28G1.9,
ssup-72, ZC21.10, gfm-1, npp-18, T07F10.3, sup-7, set-16, F01G4.6, ekl-6, thoc-5, ufd-3, F25H9.7, eef-1A.1, set-4, his-37, F56A8.10, cpt-2, mir-5595, Y62F5A.12, dagl-2, W04C9.4, ttc-7, C08F8.13, K01G5.10, dnj-9,
hst-2, ucr-2.1, ari-1.4, 21ur-3297, F38E11.10, metl-1, C28G1.t1, haf-3, uncp-18, F29A7.4, F44E2.9, dpm-3, tag-340, R01B10.7, WBGene00195249, emb-1, F38E11.9, C30C11.14, W04D2.4, F44E2.8, ZK616.64, mys-1, pfd-5, rbm-25, C45G9.11,
akap-17A, ngat-1, Y24D9A.9, cap-2, set-21, snrp-40.1, B0348.10, eelo-2, cct-7, F09E5.11, H01A20.4, pdi-6, syx-5, ppm-1.G, smrd-1, sec-15, ears-2, C07H6.2, srpa-68, C53B4.3, C34E10.10, T28B11.1, F26G1.1, 21ur-5855, serp-1.1,
F17C11.15, F56G4.6, F58G1.11, fkb-1, K12H4.5, T28B11.18, R01H5.t1, glit-1, ddp-1, cyn-10, C53C7.t2, egl-21, R10E11.10, F21C10.3, rpl-35, Y49F6B.2, wbp-4, ttll-4, DL2.2, bmy-1, mrpl-49, F58G1.12, W05B2.8, 21ur-13444, unc-108,
C40H5.t1, C49A9.10, sls-2.1, nhr-142, supr-1, fbxl-2, nurf-1, Y24D9A.10, sec-61.G, T13C5.6, C17C3.22, lin-9, iff-2, eif-3.C, tag-124, dnj-28, K11H12.8, ech-5, K11H12.12, C56A3.4, T10B5.13, F56B3.11, WBGene00017915, M163.14, nmad-1,
cox-5B, Y57G11C.3, metr-1, F36H1.13, W02H5.2, F32D8.13, cebp-1, snt-4, cfim-1, M02B7.2, R166.2, F02C12.3, ppcd-1, rsl-24D1, atf-6, F26E4.14, K10D2.5, VC5.2, rps-15, C08F8.9, C05B10.19, B0546.4, brc-1, eef-1G, drr-2,
C14F11.14, Y17G9B.5, Y37E3.20, C06G1.t1, F17E5.2, R12E2.18, lrpr-1, F13A7.14, B0393.12, prp-40, intk-1, cct-1, F10E9.11, C09E7.7, F52D10.12, DL2.1, sls-2.4, tomm-20, lin-28, gmps-1, rfc-4, sti-1, mig-5, pfd-1, ins-39,
nrde-2, F09E5.18, rpsa-1, C14F5.11, rpl-15, exos-9, F44E5.4, ctf-4, wshc-4, mrt-2, W02H5.17, sas-4, F01D4.5, acs-19, F26F4.14, clu-1, C14F5.10, rpl-3, F36A2.9, nhl-2, tin-9.1, cpn-3, uggt-1, C18A11.13, Y22D7AL.10,
cyc-2.1, C17C3.23, cept-2, F08G2.5, rpl-28, hach-1, dnj-14, nduf-11, apb-1, T27A8.8, dhhc-4, B0393.10, slc-30A9, rpl-18A, egg-5, tasp-1, C40H5.13, unc-85, hsp-110, ehn-3, ska-1, ced-5, T28B11.14, copz-1, lig-4,
21ur-13616, 21ur-9786, mog-4, C56A3.5, F10E9.4, C24H12.4, mppb-1, W02H5.11, B0511.17, C50B6.3, F44E7.9, C14A11.9, rbg-3, tag-65, C28G1.2, cyn-4, 21ur-8870, pinn-1, hsp-3, hsp-60, arv-1, spig-16, rpn-11, cbp-1, pcn-1,
C06A5.3, cnk-1, R12C12.8, C34C12.2, eif-3.B, M163.20, F54C9.14, F08G12.3, Y75B8A.31, rpl-7A, F44E5.5, simr-1, T28B11.17, rpn-3, slc-25A42, sup-6, eef-1A.2
